Organism: Rattus norvegicus
Source: miEAA, GO Annotations indirect mature

microRNAs (2):
- rno-miR-7b
- rno-miR-7a-5p

microRNA set: positive regulation of intracellular estrogen receptor signaling pathway (GO:0033148)
